Organism: Danio rerio
Source: Gene Ontology annotations
Aspect: molecular function
Evidence codes: IBA biological aspect of ancestor; IEA electronic annotation

Genes annotated directly (1):
- amdhd1 (amidohydrolase domain containing 1): enables, IEA; IBA

GO term: imidazolonepropionase activity
Catalysis of the reaction: (S)-3-(4-oxo-4,5-dihydro-1H-imidazol-5-yl)propanoic acid + H2O = N-formimidoyl-L-glutamate + H+.
Identifier: GO:0050480
Parent terms: is a hydrolase activity, acting on carbon-nitrogen (but not peptide) bonds, in cyclic amides
